Organism: Homo sapiens
Source: Harmonizome dataset Kinase Library Serine Threonine Kinome Atlas
Set type: kinase
Association: substrate-kinase associations from high-thorughput phosphoproteomics data
Measurement: protein phosphorylation by PSPA

Genes (100):
CNN1 SACK1H MYO3A BCAR3 ELF1 HRH1 HABP4 SRSF7 AKAP5 ERBB2 SHC1 EPS8L2 EPS8L1 SYDE1 ARHGAP35 CACNA1B LRCH1 LRCH2 VDR LIX1L RRAS UTP15 PKP1 TNNI3 PTGDR2
FCGR2A PACSIN2 ZNF687 MYH2 MYH1 MYH9 CLDN18 PARVB PARVA ARVCF GIPC1 FRK DDX17 ARHGAP17 PA2G4 SYK PLEKHA5 MYH13 STK26 MTSS1 PHLDB1 SOCS6 CASKIN2 POLR1G GIPC3
KDM1A AFAP1L1 BAIAP2L1 RPL4 DKC1 MAP3K11 BRD2 TAMALIN LMNA MEPCE PRP4K CBX3 RASGRP3 RICTOR GSDME ADAM10 ABI1 ADCY2 RASA1 CYTH3 CYTH2 SCN1A PLD2 ITGB4 PDCD11
PRR5L CHD1L RAPH1 LARP1 HASPIN EPS8 TRA2B VRK1 CCDC85C CORO1A ARHGAP11A GMPR2 FTSJ1 FXYD1 JUP CTNND1 KCNJ12 LIMK2 CGN CASR TTF1 PAPSS2 SCNM1 KIF14 ORAI1

Set: MYO3B
myosin IIIB. This gene encodes one of the class III myosins. Myosins are ATPases, activated by actin, that move along actin filaments in the cell. This class of myosins are characterized by an amino-terminal kinase domain and shown to be present in photoreceptors. Alternative splicing results in multiple transcript variants encoding different isoforms. [provided by RefSeq, Mar 2014] (NCBI Entrez Gene Database, 140469)
